R-loop processing
Bos taurus, Gene Ontology annotations

A DNA metabolic process that results in the disassembly of R-loops. R-loops are three-stranded nucleic acid structures consisitng of an RNA:DNA heteroduplex and a looped-out non-template strand. Aberrant formation and persistence of R-loops block transcription elongation and cause DNA damage. Mechanisms that resolve R-loops are essential for genome stability.

Identifier: GO:0062176
Synonyms: R-loop disassembly
Parent terms: is a chromatin remodeling
Aspect: biological process
Evidence codes: IEA electronic annotation; ISS sequence or structural similarity

Genes annotated directly (2):
- PRIMPOL (primase and DNA directed polymerase): involved in, ISS
- SIRT7 (sirtuin 7): involved in, ISS

Genes annotated directly: involved in, IEA (6):
- DDX21 (DExD-box helicase 21)
- DDX23 (DEAD-box helicase 23)
- NBN (nibrin)
- NFAT5 (nuclear factor of activated T cells 5)
- RAD50 (RAD50 double strand break repair protein)
- RAD54L2 (RAD54 like 2)
